nucleoplasm part
Homo sapiens, Harmonizome dataset COMPARTMENTS Text-mining Protein Localization Evidence Scores

Any constituent part of the nucleoplasm, that part of the nuclear content other than the chromosomes or the nucleolus. (Gene Ontology, GO_0044451)

Set type: cellular component
Association: protein-cellular component associations from automated text-mining of biomedical literature
Measurement: association by text-mining

Genes (2056):
PML, CDK9, CCNT1, COIL, SP100, DAXX, HEXIM1, SRSF2, FANCD2, MCM7, MCM2, CDC45, HDAC9, CBS, CDC6, H3-3B, H3-3A, H3-7, NSMF, HDAC1, FANCA, CDK8, SUPT5H, CHD4, FANCC,
SETD1A, TP53, TARBP2, SMN2, BRD4, MTA1, REM2, RTF1, CDT1, RARA, GMNN, KAT2B, ELOB, FANCI, CPSF3, MTA2, TAT, CUL5, MED12, CPSF1, SUPT4H1, FANCM, GINS4, ZEB1, ELOA,
EZH2, FBLL1, H4C3, H4C2, H4C1, H4C5, H4C4, H4C12, H4C11, H4C9, H4C8, H4C15, H4C14, H4C6, H4C13, H4C16, TAF8, CTR9, FANCF, MED13, CDC73, SIN3A, ZBTB16, CUL2, SMN1,
HDAC2, SUZ12, CSTF2, MED1, SETD2, MED23, AFF4, TRRAP, GTF2B, ATRX, BCL6, FANCE, ZEB2, JAG2, BRCA2, HDAC3, PRKN, TBP, ATXN7, LEO1, H2BC26, H2BC18, H2BC9, H2BC5, H2BC7,
H2BC4, H2BC1, ELOC, CDK2, CSTF3, CREBBP, BRCA1, CTSS, CCNT2, FANCL, VHL, PSPC1, LARP7, CCNC, MED19, SUPT6H, ELL, RBX1, CASK, MTA3, RCOR1, KAT5, SUMO3, SUMO2, HEXIM2,
CDK7, WDR5, CCNK, ZKSCAN7, CDH1, SMARCA4, HIPK2, MED26, MCM6, CPSF2, NCOR1, SSRP1, MSL2, RBBP4, MCM10, MED15, LGALS4, CTBP1, FAAP24, BRIP1, SMARCA2, MMUT, ASH2L, SGF29, KDM1A,
DDX20, MED16, NELFB, WDR82, NXF1, RNF4, NPAT, MXI1, USP7, SAP30, ZFPM1, PCF11, CLK1, MXD4, SP140, HEY1, SUDS3, CSTF1, PCNA, CDC7, NELFA, MRE11, DRAP1, PALB2, MED31,
ATM, SRSF1, DBF4, SAP18, NOTCH1, HDAC4, RAD51, ELL2, AFF1, KMT2B, MLLT1, TADA3, TADA2A, BCL6B, GEMIN4, KAT7, ZNF629, ZNF569, ZNF763, ZNF501, HNRNPC, MDM2, ZNF44, AIRE, MED14,
MEPCE, MED6, SENP1, XPO1, ZBTB7A, CDKN1A, PIAS4, MCM3, SNAI1, FANCG, GFI1B, MCM4, ZNF436, GATAD2B, HEY2, LSM11, NONO, RUNX1, WDHD1, ESR1, HIC1, MRGBP, HNRNPDL, MYC, MCM5,
CISH, MED8, CHD3, CDK19, MBD3, MED13L, PHF21A, POLR2A, FAAP100, ZNF222, MSL3, PRC1, NXF3, H2AX, ZNF346, EP400, CASP8AP2, CCNL1, MED17, TOPBP1, DDB1, RB1, MECP2, RNPS1, REST,
FOS, CCND1, NXF2B, NXF2, BCL11B, HES3, WRAP53, ERBB2, CD79A, SLBP, SKI, PHF19, USP22, MAMLD1, BBOX1, RBBP5, SETD1B, NR3C1, SUMO1, ATXN7L3, MED21, MED29, MED24, CHEK1, MED10,
CDK4, PNN, MYCL, HSPA4, SCX, HDAC5, CPSF6, BMI1, GFI1, ARID4A, SETDB1, DMAP1, NPAS4, KHDRBS1, CTSK, H2AC20, H2AC18, H2AC19, ZNF135, TRIM28, FAN1, MED7, NOP10, RAD50, RBPJ,
SNAI2, CD4, LSM10, HES6, CALCOCO2, SYMPK, NUCLEOLIN, MED25, HOXA9, ISG20, TAF10, JUN, NCOR2, TERF1, CCNL2, ZNF331, TMEM54, U2AF2, PIAS2, BACH2, TICRR, H2AB2, AFF3, BCOR, HES5,
RANGAP1, CTSL, SKP1, TLE2, TRIM27, MED30, MCM9, H2AJ, H2AC17, H2AC14, H2AC7, H2AC12, GATAD2A, H2AC11, MYB, CDK11A, TGFB1, MACROH2A2, EED, H2AC8, H2AC4, H2AZ2, STRAP, H2AB1, POLI,
HINFP, CTBP2, TOPORS, HOXD9, MACROH2A1, SALL1, TADA2B, TCEA1, CARM1, SNRPD2, AFF2, MTF2, STAT3, MX1, SSX1, UBE2I, ZBTB4, PHAX, ASXL1, YEATS4, YY1, CXXC1, SNAI3, TERT, CBFA2T3,
CLOCK, SSU72, DPY30, RUNX1T1, MED28, CTSB, TLE1, BARD1, PIAS3, SNW1, TGIF2, STRA13, DDX1, MAX, PIAS1, CDKN2A, ENY2, GEMIN5, CREB1, MAML1, CCND3, CCNH, DNAH8, HNMT, MAPT,
UBE2H, CHD1, CDK2AP1, HELQ, MBD3L1, SIN3B, DNMT3B, EEF1G, TCERG1, NANOG, INS, DR1, KAT2A, FBXW7, AKT1, THRAP3, MED27, ING3, HSF1, CUX1, HIPK3, USPL1, BCLAF1, BRD2, E2F7,
CTSH, ELP3, MCRS1, SLK, MED9, RPAP2, SLC6A4, HIC2, RECQL4, EZH1, FOXG1, GEMIN6, MAGOHB, ARID3A, AEBP2, AR, KAT14, SRC, NHP2, MAGOH, ASF1A, ING4, HIPK1, NCOA2, BRWD1,
TCEA2, SINHCAF, TBX2, BOLL, E2F4, FOXP1, HNRNPA1, CIITA, BRMS1, CTLA4, MEN1, STX8, KLF10, NPRL3, BRMS1L, ABT1, IFNA1, MYEF2, MBIP, SNU13, MORC3, LMNB2, REM1, TAF6, CBX5,
NOC3L, SMARCA1, DKC1, TWIST1, SKIL, ELOA2, NAB2, UBE2T, SRSF3, ISYNA1, LRWD1, TAF7, SIM2, ING1, SETD7, MAML2, NR1D2, RNF168, KMT2A, MAML3, JARID2, ZNF512, CUL1, RARS1, DNMT1,
CSN1S1, CPSF4, N4BP1, LRRC41, TOP1, PRMT2, SNRPD1, NXF5, DDX19B, ORC3, CENPS, INTS6, BCL11A, WRN, ZPR1, MLLT3, ALKBH5, PCCA, SART3, CDK1, FANCB, ME3, NFAT5, RBM14, RPL34,
HRAS, UBE2S, MBD3L2, SMAD2, ANKS1B, DHX15, KLF16, FUS, MYOD1, PABPN1, NBPF1, VBP1, TRIM24, EGLN2, INTS9, ST3GAL1, ELP4, PQBP1, GTF2H4, CDC34, RRAD, ODC1, KDM5A, STAT2, PHF1,
GEMIN7, MAF, EGR1, GLI1, MED18, INTS11, BTAF1, NCOA6, DOT1L, RELA, UBE2K, ID2, TUG1, FRG1, HMGA1, RAE1, NSMCE2, MEAF6, GMIP, HEYL, MECOM, DNMT3A, ANK1, ST6GALNAC3, TDP2,
SRRT, ING2, PPARG, TMBIM4, EWSR1, EIF4E, PAX5, GGNBP1, HSP90AA1, FOXN3, MAG, UBE2M, SOX2, CUL4A, FOXP4, SKP2, HBP1, L3MBTL1, RRM1, MEF2C, CLK3, NCOA1, GSTA3, RING1, PCGF2,
GSTA4, GSTA2, LCP2, GSTA1, CSTB, NEUROG2, POLR2I, ACIN1, WBP4, PAX2, E2F8, NRAS, PNISR, SFPQ, CSTF2T, RBM23, DYRK1A, ZNF91, CCND2, CALM2, CALM3, CALM1, HNRNPL, TARDBP, SATB1,
POLR2G, HESX1, SGPL1, HCFC1, SIRT1, PRMT5, ZNF638, WT1, ZBTB10, MXD1, LEF1, HNRNPK, FOXP2, SUV39H1, OSR2, EBF1, MNX1, RBBP8, SMAD3, PLK1, VDR, RNF111, MYBL2, IWS1, LMNA,
MSC, NELFE, TBX3, PRKDC, HNRNPU, LCN2, ZBTB8A, CSTA, RNF38, ZBTB5, SP110, NUTF2, LMO2, YTHDC1, CASP3, KMT5A, KMT2E, ETS1, RNGTT, TGIF1, SOCS1, CDKL5, PHF6, RPRD1A, RPRD2,
ZNF169, ZBTB45, MRPL36, KMT5C, CCNA2, IRF1, ATXN1, CST3, GEMIN8, BRPF3, SUPT20H, NSRP1, GEM, FAM50A, TNF, ZMYM6, TRA2B, SF3B3, SOCS3, ETV4, PRPF6, PIEZO1, B3GNT5, PPM1G, DICER1,
SNIP1, UBOX5, NOP58, ZFPM2, TAF9, ARIH1, SIRAL1, CCDC134, MUS81, PTEN, HNF4A, DHX30, KRAS, RNF220, ZNF157, PRX, ZNF256, CEP85, MNT, HMBOX1, TREX2, NXT1, NFATC1, BAX, SCML2,
ASB6, GFM2, SIX3, TCEANC, ASB5, RNF8, KLF1, SAP30L, DUSP11, ELF4, ZFHX4, INTS7, MBD2, ZNF521, REXO1, GPS2, STAT1, CLPSL1, MED20, TAF9B, CDK12, MED11, PBX1, GARIN3, SCAF8,
LAT, PARN, SOX9, METTL3, MPHOSPH10, SCML1, ADARB2, DHX9, NFX1, RNF31, IKZF1, LGALS1, YBX1, BCL2L1, WDR83, VAV1, MLIP, RBM11, SALL4, HIF1A, BRD1, BLM, SF3A1, MVD, INTS12,
BICRA, MZF1, DCK, TRIM10, KDM6A, EGFR, DDX47, IL2, ZNF496, CAMK2B, SS18, ASB11, TCF12, BCKDHB, TRIM26, GGNBP2, SRSF9, SEMA3G, RBM4, TOP3A, WDR33, WTAP, RNF20, TLE5, KIF9,
CDX2, GCG, RBAK, PHC1, CFAP20, TMEM71, INTS1, TAF1L, BRDT, NKX2-2, HDAC7, TRIM15, LBX2, FEZF1, JDP2, RLIM, ZNF217, NPB, WBP11, RPRD1B, ZBTB34, NBN, SOCS6, PDAP1, ERVW-1,
PA2G4, APBB1, GLYATL1, CRY2, PRPF40A, ATRIP, RNASE1, FTO, ALB, RD3, WSB1, IFNB1, TLE3, HIPK4, SMARCAD1, RAD17, NSFL1C, MEIS1, TEN1, MCMBP, PCLAF, CDC25A, INTS4, GATA2, RAMAC,
DDX5, ARID4B, GRIK5, SP3, YEATS2, DAP, AICDA, GLI3, WNT2, XRCC6, NUMA1, ARGLU1, NRIP1, TPH2, ELOA3P, ZNF22, FBXO40, NPM1, TCF3, ATR, USP1, LUZP4, ZNF423, SAP25, WDR20,
ATAD5, FEZF2, SSX5, SSX3, TGIF2LY, SMC5, PAG1, SAE1, ZNF263, EXD2, CCNE1, HES7, SRF, ID4, PRDM1, PGM3, SIX2, MYCN, EGR2, TRIM22, PRMT1, HBZ, RBBP7, CEACAM3, RAD18,
RPP38, RSRC1, KAT8, EML1, EAF2, ZGPAT, ZCCHC12, TFIP11, POLE4, LIG4, METTL14, ZHX2, ZNF827, ZNF652, GPKOW, COBLL1, ELP2, IRF8, SRPK2, PSG9, SRY, SF1, JRK, RNF144A, PPP1R10P1,
NOP56, SP1, ZMYM4, ST8SIA1, KDM5B, MSH2, MORF4, UBTF, GINS2, MED4, LUC7L2, PPP2R3B, ASB1, APEH, CITED4, DHRS3, MORF4L2, ETV6, TAF6L, INO80B, EIF4A3, RNMT, SIAH1, SUPT7L, ELF5,
TFF1, AHR, PRPF38A, HNRNPM, IKZF3, MIR192, CELF3, KLF15, TIPIN, BTG1, GRN, LBR, PPP1R10, ISCA2, SIRT7, SIRT4, SIRT5, TAF1, SIRT6, POLE3, BAZ1A, SIRT2, ATAD2, CRX, DHH,
BRPF1, RUVBL1, PHF12, SIRT3, SRCAP, PSMD13, GGH, TAF12, KAT6A, ING5, HDAC10, MBNL3, NUFIP1, RBM5, MPZL2, NR2E3, DSE, EOMES, PYGO2, STRBP, MAP3K7, TAF3, SNRPA1, SMARCE1, BHLHE22,
RRP12, NRL, CDK13, SMARCC1, MBNL1, H3-5, DDB2, FGG, BDP1, RNASEH2B, PYCR1, U2AF1, HINT1, MRC1, TBL1XR1, FIP1L1, NUDT21, INTS3, PJA1, INTS5, TRPV1, INIP, HERC5, SMARCA5, SLC39A3,
PLCB1, JTB, KDM6B, CTSF, CNBP, SKIC8, KDM5C, IL19, TRIP4, SMG1, PLAG1, SESTD1, RANBP9, ANXA10, PSIP1, SOCS2, EBP, NANS, SOX21, DERA, APTX, LGALS7B, MBNL2, SLC17A5, BRAP,
BRD3, PIMREG, CAND1, RBMY1F, COMMD1, SUPT16H, RPS5, LINS1, MIR214, WDR77, TRPA1, SF3A2, FUT2, PAX7, NCOA4, FOXK1, MAF1, EDN3, ASB9, NBPF8, TAF15, SLC6A16, APOBEC3G, SLC6A9, RANBP10,
SOCS4, AKAP8L, SCIN, CKAP2, WNK3, THOC5, KLF11, NCBP2, DRD2, GIGYF2, SLC6A13, CCL14, PTBP1, SLC39A1, ELL3, ST8SIA4, LSM1, STK16, SLC6A12, RNF40, LHX9, PLEKHF1, FOXE3, CDSN, TAL1,
JAK2, HDAC6, H2AZ1, HTT, ST6GALNAC5, PPM1A, UBA1, SLC6A14, SCNM1, SPOP, FOXK2, HOXB9, SRPK1, SLC6A18, OSBP2, NSL1, LRRC8C, TRPV2, RBM27, UBIAD1, PRIM1, NKRF, SLC6A20, SLC6A17, FOXJ3,
MOCS2, PATE1, RBM10, RSPO1, PCBP3, ACTL6A, SPO11, BIK, SLC6A15, ST6GALNAC2, MYF5, RGS9BP, TBX18, ILF3, OSBPL8, GSTK1, SLC6A11, GPBAR1, DLX1, GJB5, SLC6A5, CCAR2, NXT2, OSBPL3, CENPH,
SLC6A8, PPIG, INPPL1, APPL1, GIT1, TBX20, TCIM, RBM28, PKN1, UBN1, RUVBL2, KCNG1, ZNF384, ZBED1, REXO4, NKAP, SUMF2, GATA6, MESP1, PCP2, SORBS1, RANBP2, MANF, CENPL, FGB,
ATOH1, L3MBTL2, NPW, NSD3, LAMTOR2, ELOVL4, UBE2L3, CENPQ, TET2, TPGS2, XAGE1B, CIB1, ANKRD2, RNASE2, BTN1A1, ATN1, EFTUD2, HOXB3, NABP2, CABP1, SPIB, ZC3H14, NBPF10, VIP, ARSH,
PNLIP, RASGRF1, ACTR3B, ERAP1, MCM8, LMNB1, BLNK, HCN3, PFAS, ZNF74, TBC1D1, TOX3, ASB2, PCBP4, POP4, LECT2, C2CD4A, RAP2B, NAA50, NELFCD, SNUPN, HOXB1, NAB1, XPOT, CD86,
OFD1, SAR1A, PRAME, LAT2, PPP2R1A, PSKH1, PRMT7, FGA, G6PC2, C2CD4B, TAPBPL, GLI2, ARHGEF28, E2F6, MIR21, ASH1L, ITGA2, CENPN, ADORA2B, MDFI, CLPP, RHEBL1, APOBEC3D, SKOR1, SNHG29,
STAG3, AKIP1, STC1, BTNL9, RDH11, STAM2, TPD52L2, KSR1, ARID1A, ASPSCR1, CT47A9, G6PC3, DNMT3L, ANKRD12, SOCS5, TENT4B, RNASEH1, IGH, SNRPA, RPL26L1, PKNOX1, TRAPPC10, SF3B4, TUBG1, RGS7BP,
CD276, CDC37, CAPN10, HLA-DMA, PRDM14, TET1, SLC37A2, MUSTN1, PIP4K2A, TPSG1, PHF5A, KDM3A, CAMK1D, SFTPA2, SMAD5, DAPK3, RBMY1J, ZFP36, CHERP, TBX5, CCNA1, UBL5, ADH4, CLCNKB, MON1A,
ATF7IP, MARCKSL1, ARF3, SLC6A3, MAL, GPR148, DDX42, RAB1B, EPGN, ZC3H13, LHX2, FOXC2, RRM2, SENP7, RAD9A, MYCBP, TRPV4, VPS72, SHQ1, RBBP9, GSK3A, FBXW5, SSBP2, PEG3, KCNQ4,
TAF1A, SYK, ANKK1, DEFA1B, ARL6IP4, GBX2, BIRC3, MAPK8, IPO13, BTNL2, DEK, GTF2F1, RBM15, CD80, ZMYM3, KMT5B, MATK, TEF, SLC6A19, HPD, DEFA1, ADH1B, FOXO1, E2F1, SHD,
RAC2, ATXN3, HSPB1, CYTH2, POLR2F, GAS1, HMGB1, CRH, NPLOC4, KLHL20, NPY, SRRM2, PPM1B, DCAF1, RP9, CCNE2, POLR2L, LSG1, SELENBP1, CTNNBL1, HAT1, CNOT1, CPEB1, NFYC, CITED1,
DYRK2, TRIM16, RASD1, ABCF2, CLSPN, HOXB4, HNRNPA3, RPS6KA5, RAB40AL, SPG7, THOC1, CYP2C19, TENT4A, CDX1, NUP85, ARMC3, FLI1, POU2F3, ABCA13, GTF3C1, FBXO11, NEIL3, SLC6A6, XRCC3, LSM4,
SSR4, CDKN1C, DYRK1B, TRPM3, TIMELESS, GNB5, NUP133, TOX, CIDEB, TGFB1I1, CRK, RPL26, HBG2, WWP2, JMJD6, AGPS, WNK4, NR1D1, ARID1B, LDB1, RND1, DNASE1, DAND5, POMC, ELF3,
VIL1, HTATIP2, MMP10, AKR1C4, TRPM8, NMD3, XRCC2, STAM, TASP1, PHF2, MYBBP1A, TST, XPO5, MAP1LC3B2, SMYD3, ATE1, BCR, CBX8, DHDH, ERG, PIF1, MC5R, PPP1R1B, SMAD9, LMX1B,
IDH1, CCR2, UBE2N, EHMT1, PTP4A1, LSM14A, PIM1, B4GALNT2, POLN, LDHA, CR1, YWHAG, CNN1, RARS2, MAGEA3, KNG1, TAC4, CABP5, SUB1, LRRC4C, CST2, CACYBP, ADSL, PGS1, FGFR1,
SERTAD3, DDX3Y, NR4A3, DROSHA, CHN2, ZNF335, DPH3, EPRS1, SERPINB3, TELO2, IL7, DTX1, DCTD, KIF17, CA6, AFG2A, SETX, AKAP8, ADAR, FBXO5, ZNF467, CENPU, STK17A, FLNB, TPR,
ZC3HAV1, ERCC4, SLX4, BMP2K, ST8SIA6, EFCAB6, GCOM1, FAM107A, PCBP2, CYP26C1, RMI1, KRTCAP2, SMC6, ADAM12, CIRSR, MBD5, GOT1, RPL31, CSRP3, NEK9, MEOX2, LIG1, PLRG1, HBS1L, HOXD8,
RTEL1, HOXC6, USF2, BEST1, PSD, ZAN, TBL1X, PPT2, TFEC, DTL, DNAJC7, CNGB1, PTMS, CYP2C9, NIPBL, BCAS3, MOG, KTI12, CSNK2A1, CCAR1, HOXA4, HELZ, NEIL2, RBCK1, TPH1,
PRKAA1, CD109, OXT, POLR2E, TRIM72, MEGF6, SDCBP2, EPHA4, OPCML, H1-0, CFDP1, DUSP1, RGL2, F10, AAAS, CDKN2C, GOT2, ST3GAL4, XPA, HYLS1, ADAM28, PRPF19, AQR, DLG3, ZDHHC23,
SPAG16, TSKU, CRYAB, TECR, NHEJ1, VPS53, ATP8A1, ST6GALNAC1, CENPT, BRD8, TBL1Y, UROS, ATF2, IRS4, MYF6, ERC2, CUL7, MARK4, SSR2, SON, CD48, ITGA3, ADAM8, DHX36, PIN1,
ROBO3, GCN1, PLAGL2, SPEN, TAGLN, WARS1, EP300, RMI2, TRIM9, ABCF1, NUP214, GLRA1, CACTIN, ETFA, SPSB1, NOCT, HOXA1, OAZ3, ESRP1, SOX10, EML4, OPRM1, CEBPD, BLMH, HOXC8,
AFDN, LST1, SYTL1, TRIM32, TRH, AKAP17A, CNOT2, MCL1, TERF2, ELMO1, POU2F1, RBBP6, IGLV3-9, IGHV5-51, HSPA9, HMGB3, CST4, WAC, NOLC1, CTSV, GADD45B, PF4, NTM, RPP14, TPD52L1,
SMYD2, MMP19, ZNF24, RSU1, SMC3, LIG3, CSK, SPTBN4, FZD5, SARNP, POLR1C, OLFM4, ZBTB14, MRTFA, ARHGEF11, SOX13, RECQL5, FBXO32, ADGRB1, FGF4, NCF2, HOXD11, PROCR, SCRG1, RPP21,
HTR1A, KNTC1, SRRM1, CD82, ODF1, DDX39A, MMP20, PTPN21, DCPS, ATP1B1, BAK1, RAB9A, HBG1, RFX1, GGN, ZFHX3, PLIN4, DMWD, SIGLEC10, PBX2, THAP1, NUP98, LCK, CCT4, CCL3,
ESF1, DDA1, SF3B2, CHFR, EPAS1, CAND2, PTPRK, IFI16, SCN2A, ERH, ADGRE5, IL4I1, SAFB, ARK2N, P3H4, CAPN5, POLDIP3, IRS2, JPT2, CHEK2, PIK3C2B, AMIGO2, OPA1, MYO5A, ALDH2,
CREB3, MGP, ZMYM2, ADAM17, ROBO2, USF1, DGKQ, LBX1, CD2BP2, CYCS, BNC1, AMBN, SH2D1A, PRMT6, RBMY1A1, TENM1, SEC61A1, IFNGR1, CEACAM8, CDR1, HOXA13, CTSZ, GCAT, MBD1, PKP3,
DRD4, CYP3A4, CNOT7, ROBO1, PIGC, XRN2, TPP2, PXDN, PSME3, SHB, CIZ1, LMO1, DDN, DDX46, PIWIL1, WNT8B, CDH3, ABRA, BAZ2A, IGHV3-30, RPN2, TTF1, SENP6, HSPB7, ERCC1,
RAB3IP, ENAM, EID2B, SNRPN, TBX6, HOXD13, THRA, KLK4, BCAS2, RBFOX1, DHFR, H1-5, VRK2, GP6, PHGDH, RER1, FGF1, LGALS2, CENPC, ELP1, IMMT, P4HTM, JAK1, HOXC13, TIPARP,
RPAIN, UBA2, SLC1A3, NEIL1, S100A6, PLLP, LGR5, HARS1, SART1, AQP1, DNAJA2, DNTT, THOP1, AK6, SERPINA2, UNC93B1, H3C2, H3C7, H3C8, H3C4, H3C12, H3C11, TNPO2, CRABP1, MLC1,
RAB23, GUSB, TAX1BP1, EIF2AK2, CAPRIN1, SAA1, CLPB, NT5C, SCNN1B, SOX17, GHRL, STT3A, SPIN1, LYN, MUL1, PPIA, GNRH1, FOXH1, SYCN, IL31RA, EDC3, EIF3K, PSPH, RAD21, RAD51D,
CTSD, TRIP6, SLC29A1, SMAD4, DGKZ, CYLD, ST6GAL1, PPFIA3, AK5, POLR1D, HLA-DPB1, MAP2K4, OCM, SERPINB1, HUWE1, PPP1CC, CREB3L4, RFXANK, KLF5, IGLV7-43, MAEA, VPREB1, E2F3, CTSC, NFATC2,
MAT2A, TLR3, HCRTR2, RNF2, ITGAL, DDX6, WAS, SOX5, TNPO3, SMS, APOLD1, LOXL1, GRPR, SLPI, CCDC88A, SSR3, SFTPA1, ABCA7, PPP2R5C, KCNK6, POLR1A, TALDO1, SH3BP5, HMGA2, NR1H4,
CYP2A6, OCM2, CYP21A2, AKR7A2, SRSF5, NR4A1, DDOST, SLC38A2, CYP26B1, HPX, GABRE, GRB14, APOBEC3C, PTPN3, EIF6, PPIB, APEX1, RAD51C, TOB1, RPN1, EGLN3, NPPA, GADD45A, SMPD1, NSD2,
MOGS, CCN1, PPFIA1, SSX4, SSX4B, DNA2, ESR2, HNRNPLL, PPP6C, PPP3CC, PROP1, IFNL3, FGF21, ZP2, CDKN1B, FEN1, HLA-A, MYOG, ANP32A, PPP5C, SOX6, PPP2CB, NUTM1, CDC5L, RGS12,
DEAF1, ACLY, LHX3, USP2, MDM4, FCGR2A, CD2, CIAPIN1, SMAD7, FRY, MPL, RGPD3, TDG, BLZF1, PTPA, ADA, HLA-G, LPL, NR1I3, NDRG1, FGF8, H3C6, IRF9, CHD1L, TAFAZZIN,
H3C3, H3C10, LPO, IFI30, CASP7, ADAMTS2, PRPF3, MAPK1, PRKCD, CNOT8, CRADD, PPP3CB, SERPING1, OSTC, PPEF1, PPP1CA, DDX24, MYOCD, CYP2D7, EDNRB, MIR221, TRIM5, XRN1, CCL2, PRRC2A,
UBE3A, FMR1, ZFX, SENP3, THBS4, PMS1, STMN1, RGPD1, CUL3, GRB2, MARS1, HAMP, PCBP1, TENM2, PLCG1, TXNDC9, PPP3CA, EGR3, FOSB, CLINT1, HSD11B1, GNAS, KCNJ1, PRPF8, CYP2D6,
CYP26A1, CCNG2, PPP1CB, SBDS, KCNJ3, BAIAP2, RPS7, TCHH, CD1E, WIPF2, HSPA6, SRD5A1, PLAUR, PDGFA, IGF1, TJP2, BIRC5, NES, SFN, STAT5B, HCN1, PABPC1, RPA2, HEXB, H3C1,
TFPI, PELP1, UBP1, WRNIP1, FGD1, CD58
